Organism: Homo sapiens
Source: Gene Ontology annotations
Aspect: biological process
Evidence codes: IDA direct assay; IEA electronic annotation

Genes annotated directly (3):
- DIO1 (iodothyronine deiodinase 1): involved in, IDA PMID:12586771; IDA PMID:32718224; IEA
- DIO2 (iodothyronine deiodinase 2): involved in, IDA PMID:10403186; IDA PMID:11108274; IDA PMID:12586771
- DIO3 (iodothyronine deiodinase 3): involved in, IDA PMID:12746313

GO term: thyroid hormone catabolic process
The chemical reactions and pathways resulting in the breakdown of any of the compounds secreted by the thyroid gland, largely thyroxine and triiodothyronine.
Identifier: GO:0042404
Synonyms: thyroid hormone breakdown; thyroid hormone catabolism; thyroid hormone degradation
Parent terms: is a phenol-containing compound catabolic process; is a modified amino acid catabolic process; is a thyroid hormone metabolic process; is a hormone catabolic process
